Defective CD320 causes methylmalonic aciduria
Homo sapiens, Harmonizome dataset Reactome Pathways 2014

Link: http://www.reactome.org/PathwayBrowser/#/R-HSA-3359485
Set type: pathway

Genes (87):
AASDHPPT, ABCC1, ABCD4, ACACA, ACACB, ACP5, AMN, AOX1, BTD, CBLIF, CD320, COASY, CTRB1, CTRB2, CUBN, CYB5A, CYB5R3, CYP8B1, DHFR, DHFR2, ENPP1, FASN, FLAD1, FPGS, GPHN,
GSTO1, GSTO2, HLCS, LMBRD1, MCCC1, MCCC2, MMAA, MMAB, MMACHC, MMADHC, MMUT, MOCOS, MOCS1, MOCS2, MOCS3, MTHFD1, MTHFR, MTR, MTRR, NADK, NADSYN1, NAMPT, NAPRT, NFS1, NMNAT1,
NMNAT2, NMNAT3, PANK1, PANK2, PANK3, PANK4, PC, PCCA, PCCB, PDXK, PDZD11, PNPO, PPCDC, PPCS, PRSS1, PRSS3, PTGIS, PTGS2, QPRT, RFK, SHMT1, SLC19A1, SLC19A2, SLC19A3, SLC23A1,
SLC23A2, SLC25A16, SLC25A32, SLC2A1, SLC2A3, SLC46A1, SLC52A3, SLC5A6, TCN1, TCN2, THTPA, TPK1
